Bacillus subtilis subsp. natto: curated Gene Ontology annotations
Source: UniProt-GOA
Evidence codes: EXP inferred from experiment; ISS sequence or structural similarity

FAD binding (molecular function, GO:0071949)
- fadM (Proline dehydrogenase 1): enables, ISS
- Q8L2I5 (Proline dehydrogenase 2): enables, ISS

proline dehydrogenase activity (molecular function, GO:0004657)
- Q8L2I5: enables, ISS

serine-type endopeptidase activity (molecular function, GO:0004252)
- aprN (Subtilisin NAT): enables, EXP PMID:8280151

extracellular region (cellular component, GO:0005576)
- aprN: located in, EXP PMID:1369081
- ggt (Glutathione hydrolase proenzyme): located in, EXP PMID:1371053

L-proline catabolic process (biological process, GO:0006562)
- Q8L2I5: involved in, ISS
